Set: negative regulation of T-helper cell differentiation
Species: Homo sapiens
Database: Harmonizome dataset GO Biological Process Annotations 2025
Description: Any process that stops, prevents, or reduces the frequency, rate or extent of T-helper cell differentiation. (Gene Ontology, GO_0045623)
Link: http://amigo.geneontology.org/amigo/term/GO:0045623
Set type: biological process
Association: gene-biological process associations from curated gene annotations
Measurement: association by literature curation

Genes (10):
- ANXA1 (annexin A1)
- FOXP3 (forkhead box P3)
- JAK3 (Janus kinase 3)
- RC3H1 (ring finger and CCCH-type domains 1)
- RC3H2 (ring finger and CCCH-type domains 2)
- SMAD7 (SMAD family member 7)
- SOCS5 (suppressor of cytokine signaling 5)
- TBX21 (T-box transcription factor 21)
- TNFSF4 (TNF superfamily member 4)
- ZC3H12A (zinc finger CCCH-type containing 12A)
